mmu-miR-7655-3p
Mus musculus, DIANA-TarBase v9

Targets supported by HITS-CLIP (6):
- Mrfap1 (Morf4 family associated protein 1)
- Hmmr (hyaluronan mediated motility receptor (RHAMM))
- Fam8a1 (family with sequence similarity 8, member A1)
- Lin7c (lin-7 homolog C, crumbs cell polarity complex component)
- Rab3gap1 (RAB3 GTPase activating protein subunit 1)
- Rragd (Ras-related GTP binding D)
